Set: Adams-Oliver syndrome
Species: Homo sapiens
Database: Enrichr library Jensen DISEASES
Set type: genes associated with a disease
Resource: http://diseases.jensenlab.org/

Genes (15):
- ALX4 (ALX homeobox 4)
- ARHGAP31 (Rho GTPase activating protein 31)
- CDC42 (cell division cycle 42)
- DLL4 (delta like canonical Notch ligand 4)
- DOCK6 (dedicator of cytokinesis 6)
- EGF (epidermal growth factor)
- EOGT (EGF domain specific O-linked N-acetylglucosamine transferase)
- LAMA5 (laminin subunit alpha 5)
- NELL1 (neural EGFL like 1)
- NOTCH1 (notch receptor 1)
- OGT (O-linked N-acetylglucosamine (GlcNAc) transferase)
- PAMR1 (peptidase domain containing associated with muscle regeneration 1)
- POMGNT2 (protein O-linked mannose N-acetylglucosaminyltransferase 2 (beta 1,4-))
- RBPJ (recombination signal binding protein for immunoglobulin kappa J region)
- ZC4H2 (zinc finger C4H2-type containing)
